microRNA set: regulation of cell cycle process
Species: Homo sapiens
Database: miEAA, miRPathDB GO Biological process mature

microRNAs (120):
hsa-miR-550a-3p hsa-miR-641 hsa-miR-4428 hsa-miR-548at-5p hsa-miR-195-5p hsa-miR-4723-5p hsa-miR-34a-3p hsa-miR-16-1-3p hsa-miR-92a-3p hsa-miR-152-3p hsa-miR-524-5p hsa-miR-96-5p hsa-miR-26a-5p hsa-miR-548au-5p hsa-miR-615-3p hsa-miR-22-3p hsa-miR-15a-5p hsa-miR-27a-3p hsa-miR-191-5p hsa-miR-548a-5p hsa-miR-6716-3p hsa-miR-148a-3p hsa-miR-548ap-5p hsa-miR-181c-5p hsa-miR-548d-5p
hsa-miR-215-5p hsa-miR-30b-5p hsa-miR-196b-5p hsa-miR-548b-5p hsa-miR-29b-3p hsa-miR-548h-5p hsa-let-7b-5p hsa-miR-548bb-5p hsa-miR-206 hsa-miR-8085 hsa-miR-548ab hsa-miR-3162-3p hsa-miR-130b-3p hsa-miR-149-5p hsa-miR-92a-1-5p hsa-miR-548w hsa-miR-30c-5p hsa-miR-6872-5p hsa-miR-429 hsa-miR-6870-5p hsa-miR-200c-5p hsa-miR-5003-5p hsa-miR-6826-5p hsa-miR-200a-3p hsa-miR-34c-5p
hsa-miR-106b-5p hsa-miR-185-5p hsa-miR-6731-5p hsa-miR-548ae-5p hsa-miR-376c-3p hsa-miR-221-3p hsa-miR-29a-3p hsa-miR-574-3p hsa-miR-548am-5p hsa-miR-92b-3p hsa-miR-30e-5p hsa-miR-548i hsa-miR-548ak hsa-miR-133b hsa-miR-34a-5p hsa-miR-128-3p hsa-miR-21-5p hsa-miR-223-3p hsa-miR-5192 hsa-miR-184 hsa-miR-193b-3p hsa-miR-20a-5p hsa-miR-6789-5p hsa-miR-503-5p hsa-miR-142-3p
hsa-miR-17-5p hsa-miR-16-5p hsa-miR-559 hsa-miR-200b-3p hsa-miR-548ay-5p hsa-miR-181d-5p hsa-miR-199a-5p hsa-miR-3617-5p hsa-miR-19a-3p hsa-miR-192-5p hsa-miR-6838-5p hsa-miR-548as-5p hsa-miR-548ad-5p hsa-miR-548o-5p hsa-miR-449a hsa-miR-497-5p hsa-miR-1246 hsa-miR-548j-5p hsa-miR-331-3p hsa-miR-423-3p hsa-miR-99a-5p hsa-miR-548c-5p hsa-miR-124-3p hsa-miR-548y hsa-miR-155-5p
hsa-miR-451a hsa-miR-107 hsa-miR-30a-3p hsa-miR-200c-3p hsa-miR-106a-5p hsa-miR-181b-5p hsa-miR-424-5p hsa-miR-15b-5p hsa-miR-708-5p hsa-miR-492 hsa-miR-548aq-5p hsa-miR-130a-3p hsa-miR-548ar-5p hsa-miR-25-3p hsa-miR-4750-3p hsa-miR-125b-5p hsa-miR-30a-5p hsa-miR-100-5p hsa-miR-186-5p hsa-let-7e-5p
